cellular response to glucose starvation
Arabidopsis thaliana, Gene Ontology annotations

Any process that results in a change in state or activity of a cell (in terms of movement, secretion, enzyme production, gene expression, etc.) as a result of deprivation of glucose.

Identifier: GO:0042149
Parent terms: is a cellular response to starvation
Aspect: biological process
Evidence codes: IBA biological aspect of ancestor; IDA direct assay

Genes annotated directly (1):
- SNF4 (sucrose nonfermenting-like protein): acts upstream of or within, IDA PMID:10929106 | involved in, IBA
